Organism: Mus musculus
Source: Alliance of Genome Resources disease annotations
Evidence codes: IEA electronic annotation

Associated genes (1):
- F3 (coagulation factor III, tissue factor): marker via orthology, IEA based on F3 (Hsa)

Disease: DIC in newborn
Identifier: DOID:11246
Synonyms: disseminated intravascular coagulation in newborn
Parent terms: is a disseminated intravascular coagulation
